microRNA set: NONHSAG030019
Species: Homo sapiens
Database: miEAA, NPInter mature

microRNAs (11):
- hsa-miR-543
- hsa-miR-4262
- hsa-miR-23b-3p
- hsa-miR-376b-3p
- hsa-miR-376a-3p
- hsa-miR-23a-3p
- hsa-miR-200c-3p
- hsa-miR-181b-3p
- hsa-miR-130a-3p
- hsa-miR-217-5p
- hsa-miR-23c
